Organism: Homo sapiens
Source: Harmonizome dataset HMDB Metabolites of Enzymes
Set type: metabolite
Association: protein-metabolite associations by manual literature curation
Measurement: association by literature curation

Genes (34):
CES1 P4HB PNPLA3 LIPG MOGAT3 LIPA DGAT1 CD36 LPL PNLIPRP2 DGAT2 MOGAT2 APOA1 PNLIP MGLL LIPF CPT1B CETP PLB1 APOA4 APOE APOC3 LIPE APOB CEL
CPT2 MTTP SLC27A1 PNPLA4 MOGAT1 PNLIPRP1 LIPC CPT1A APOA5

Set: TG(20:1(11Z)/24:1(15Z)/18:3(9Z,12Z,15Z))
Link: http://www.hmdb.ca/metabolites/HMDB50578
